Organism: Rattus norvegicus
Source: Rat Genome Database disease ontology annotations
Evidence codes: ISO sequence orthology

Genes annotated directly (2):
- Ddx23 (DEAD-box helicase 23): ISO from ClinVar PMID:25741868
- Hk1 (hexokinase 1): ISO from OMIM; ISO from ClinVar PMID:11783948

Disease: NEURODEVELOPMENTAL DISORDER WITH VISUAL DEFECTS AND BRAIN ANOMALIES
A disease characterized by global developmental delay with impaired intellectual development and speech delay, visual defects, and structural brain abnormalities.
Identifier: DOID:9003818
Synonyms: NEDVIBA
Parent terms: is a eye disease; is a Neurodevelopmental Disorders
